# polyprenyl diphosphate synthase complex

Organism: Homo sapiens
Source: Gene Ontology annotations
Aspect: cellular component
Evidence codes: IBA biological aspect of ancestor

A complex that possesses polyprenyl diphosphate synthase activity involved in the synthesis of the isoprenoid chain of ubiquinone whose length varies between organisms.

Genes annotated directly (2):
- PDSS1 (decaprenyl diphosphate synthase subunit 1): part of, IBA
- PDSS2 (decaprenyl diphosphate synthase subunit 2): part of, IBA

Further genes annotated to more specific terms (2):
DHDDS, NUS1

Identifier: GO:0032476
Parent terms: is a transferase complex
Child terms with annotated genes: heterotetrameric polyprenyl diphosphate synthase complex (2); dehydrodolichyl diphosphate synthase complex (2)
